# ticlopidine

Organism: Homo sapiens
Source: DSigDB
Evidence: approved drug, ChEMBL activity

Targets (5):
- CYP1A2 (cytochrome P450 family 1 subfamily A member 2): AC50 501.19 nM
- CYP2C19 (cytochrome P450 family 2 subfamily C member 19): AC50 39.81 nM; Potency 39.8 nM
- CYP2C9 (cytochrome P450 family 2 subfamily C member 9)
- CYP2D6 (cytochrome P450 family 2 subfamily D member 6 (gene/pseudogene)): Potency 398.1 nM; AC50 398.11 nM
- CYP3A4 (cytochrome P450 family 3 subfamily A member 4)
